Organism: Homo sapiens
Source: Rat Genome Database disease ontology annotations
Evidence codes: ISO sequence orthology

Genes annotated directly (1):
- PDE6B (phosphodiesterase 6B): ISO from OMIA PMID:15064680

Disease: cone-rod dystrophy 1
A cone-rod dystrophy that has material basis in variation in the chromosome region 18q21.1-q21.3.
Identifier: DOID:0111009
Synonyms: CORD1; CRD1
Parent terms: is a cone-rod dystrophy
